glucosidase activity
Danio rerio, FishEnrichr library Phenotype GeneRIF Predicted zscore

Set type: genes predicted for the term from their co-expression with genes already linked to it

Genes (73):
agt anxa4 apoc1 atp7a bbs4 ca8 cat cd36 cdo1 cdx1b cftr clcn2b cldn15lb cobl cyp3a65 dhrs9 dio1 dnmt1 eepd1 erbb3b erp44 esr2b f10 fabp1b.1 fabp2
fgf19 flii fndc5b gamt gpx4a hnf1ba hsd17b4 ifi30a ihha jmjd6 leg1.1 lnx2b lrrk2 mt2 mttp mylipa myo1b myo1cb myo5b ncor2 ncs1a nherf1a nos2b ntn4 nus1
osbpl2b p2rx4a pgk1 pllp plxnb2a.1 prkar1aa rdh1 rgs4 shbg slc25a25a slc26a3.1 slc2a2 slc34a2a slc3a2a slc7a7 slco1d1 st3gal7 stat3 tm4sf4 tm4sf5 tnpo2a ttpa vipr2
